# Robinow syndrome

Organism: Xenopus tropicalis
Source: Alliance of Genome Resources disease annotations
Evidence codes: IEA electronic annotation

A syndrome characterized by mild to moderate short stature due to growth delays after birth, distinctive craniofacial abnormalities, skeletal malformations and genital abnormalities.

Associated genes (2):
- dnaaf4 (dynein axonemal assembly factor 4): implicated via orthology, IEA based on Dnaaf4 (Mmu)
- wnt5a (Wnt family member 5A): implicated via orthology, IEA based on Wnt5a (Mmu)

Further genes annotated to more specific terms (5):
- dvl1 (dishevelled segment polarity protein 1)
- dvl3 (dishevelled segment polarity protein 3)
- nxn (nucleoredoxin)
- prickle1 (prickle planar cell polarity protein 1)
- ror2 (receptor tyrosine kinase like orphan receptor 2)

Identifier: DOID:0060254
Synonyms: acral dysostosis with facial and genital abnormalities; autosomal dominant Robinow syndrome; fetal face syndrome; mesomelic dwarfism-small genitalia syndrome; Robinow dwarfism; Robinow-Silverman-Smith syndrome
Parent terms: is a autosomal genetic disease; is a syndrome; is a Urogenital Abnormalities; is a Congenital Limb Deformities; is a Dwarfism; is a Craniofacial Abnormalities
Child terms with annotated genes: autosomal recessive Robinow syndrome (2); autosomal dominant Robinow syndrome 2 (1); autosomal dominant Robinow syndrome 1 (1); autosomal dominant Robinow syndrome 3 (1); autosomal recessive Robinow syndrome 2 (1)
